# gt (giant)

Organism: Drosophila melanogaster
Source: TFLink, small-scale evidence

Targets (4):
- abd-A (abdominal A): DNase I footprinting,inferred by curator [ORegAnno,REDfly]; PMID 20965965, 10644409, 26578589
- eve (even skipped): DNase I footprinting,inferred by curator [ORegAnno,REDfly]; PMID 2026328, 26578589, 20965965
- kni (knirps): DNase I footprinting,chromatin immunoprecipitation assay,inferred by curator [GTRD,ORegAnno,REDfly]; PMID 20965965, 26578589, 27924024, 7617036
- Kr (Kruppel): DNase I footprinting,inferred by curator [ORegAnno,REDfly]; PMID 20965965, 26578589, 1576969
